Organism: Homo sapiens
Source: Harmonizome dataset DisGeNET Gene-Disease Associations
Set type: disease
Association: gene-disease associations curated from genetic association studies
Measurement: genetic association by data aggregation from genome-wide association and other genetic association studies

Genes (2):
CD59, FH

Set: Fumaric Aciduria
Fumaric aciduria (FA), an autosomal recessive metabolic disorder, is most often characterized by early onset but non-specific clinical signs: hypotonia, severe psychomotor impairment, convulsions, respiratory distress, feeding difficulties and frequent cerebral malformations, along with a distinctive facies. Some patients present with only moderate intellectual impairment. (Orphanet Rare Disease Ontology, Orphanet_24)
Link: https://www.disgenet.org/browser/0/1/0/C2936826
